Curated Gene Ontology annotations of one organism
Evidence codes: ISS sequence or structural similarity

cytoplasm (cellular component, GO:0005737)
- CSP (Circumsporozoite protein): located in, ISS

plasma membrane (cellular component, GO:0005886)
- CSP: located in, ISS

Organism: Plasmodium cynomolgi strain Mulligan/NIH
